GO term: protein N-terminal-methionine acetyltransferase activity
Species: Schizosaccharomyces pombe
Database: Gene Ontology annotations
Description: Catalysis of the reaction: acetyl-CoA + N-terminal L-methionyl-[protein] = CoA + H+ + N-terminal N(alpha)-acetyl-L-methionyl-[protein].
Identifier: GO:0120518
Synonyms: peptide-methionine-alpha-N-acetyltransferase activity
Parent terms: is a protein-N-terminal amino-acid acetyltransferase activity
Aspect: molecular function
Evidence codes: IEA electronic annotation

Genes annotated directly (2):
- naa20 (NatB N-acetyltransferase complex catalytic subunit Naa20): enables, IEA
- naa30 (NatC N-acetyltransferase complex catalytic subunit Naa30): enables, IEA
